Organism: Homo sapiens
Source: Harmonizome dataset InterPro Predicted Protein Domain Annotations
Set type: protein domain
Association: protein-protein domain associations by sequence similarity to domain signatures
Measurement: association by computational motif search

Genes (52):
ADIPOQ, C1QA, C1QB, C1QC, C1QL1, C1QL2, C1QL3, C1QL4, C1QTNF1, C1QTNF12, C1QTNF2, C1QTNF3, C1QTNF4, C1QTNF5, C1QTNF6, C1QTNF7, C1QTNF8, C1QTNF9, C1QTNF9B, CAPRIN2, CBLN1, CBLN2, CBLN3, CBLN4, CD40LG,
CD70, COL10A1, COL8A1, COL8A2, EDA, EMILIN1, EMILIN2, ERFE, FASLG, LTA, LTB, MMRN1, MMRN2, OTOL1, TNF, TNFSF10, TNFSF11, TNFSF12-TNFSF13, TNFSF13, TNFSF13B, TNFSF14, TNFSF15, TNFSF18, TNFSF4, TNFSF8,
TNFSF9, TULP4

Gene set: Tumour necrosis factor-like domain
Link: https://www.ebi.ac.uk/interpro/entry/IPR008983
